Organism: Homo sapiens
Source: Enrichr library Orphanet Augmented 2021
Set type: genes associated with a disease
Resource: http://www.orphadata.org/

Genes (101):
AADAT, ADCY6, ADGRL2, AJUBA, AMOTL2, ANTXR1, APBB2, BCAR1, CAP2, CCN1, CCN2, CCND1, CD276, CHST3, CNN3, COL12A1, COL4A5, CTTN, DAB2IP, DAG1, DDAH1, DENND2B, DLG5, DOCK1, EGFR,
ENAH, EPB41L1, EPB41L4B, EPHA2, ERRFI1, FAT1, FERMT2, FIGN, FKBP10, FKBP9, FRMD6, FSTL1, GNG12, GPC1, GPX8, HSPA12A, HSPB8, KIAA1217, KIRREL1, KITLG, LAMB1, LAMB2, LAMC1, LARP6, LGR4,
LIFR, LRIG3, LRP11, LRP6, MAGI1, MID1, MPDZ, MYO1B, NCKAP1, NR2F2, NTN4, NUAK1, PACSIN3, PARD3, PARD3B, PARVA, PFN2, PLOD2, PLS3, PPIC, PTPN14, PTPN21, PTPRF, PTPRG, PTPRK,
PTPRU, RAI14, RBFOX2, RHBDF1, RND3, S100A16, SCARA3, SEMA3F, SEPTIN10, SH3BP4, SH3D19, SHROOM3, SMARCA1, SNAI2, SNX7, SOX9, SYDE1, TANC1, TEAD1, TEAD3, TJP1, TPBG, TSPAN6, UACA, WWTR1,
YAP1

Set: Uveal coloboma-cleft lip and palate-intellectual disability ORPHA:1473
